Organism: Homo sapiens
Source: Harmonizome dataset HMDB Metabolites of Enzymes
Set type: metabolite
Association: protein-metabolite associations by manual literature curation
Measurement: association by literature curation

Genes (34):
APOE, PNLIPRP1, CPT2, LIPA, DGAT2, APOA5, LIPC, PNPLA3, CD36, APOB, MOGAT2, MOGAT1, MOGAT3, LPL, CETP, SLC27A1, PNPLA4, LIPF, CES1, PNLIP, MGLL, APOA1, LIPE, CPT1A, PNLIPRP2,
MTTP, P4HB, APOC3, PLB1, APOA4, CEL, CPT1B, DGAT1, LIPG

Gene set: TG(24:0/22:4(7Z,10Z,13Z,16Z)/22:2(13Z,16Z))
Link: http://www.hmdb.ca/metabolites/HMDB47523
